# cellular response to oxygen levels (GO:0071453)

Organism: Homo sapiens
Source: miEAA, GO Annotations indirect mature

microRNAs (13):
hsa-let-7a-5p, hsa-miR-145-5p, hsa-miR-1825, hsa-miR-199a-5p, hsa-miR-199b-5p, hsa-miR-3180-5p, hsa-miR-329-3p, hsa-miR-362-3p, hsa-miR-3941, hsa-miR-5195-3p, hsa-miR-603, hsa-miR-8485, hsa-miR-940
